Gene set: PMC7782698-41467 2020 20367 MOESM9 ESM.xlsx-Student S T-Test BN2 ILK GFP-Gene Names ILK
Species: Homo sapiens
Database: Enrichr library Rummagene kinases
Study: PMC7782698
Set type: gene sets mined from supplementary tables of open-access papers
Resource: https://rummagene.com/

Genes (1934):
AAAS AAK1 AARS1 AASDHPPT AASS ABCD3 ABCE1 ABCF1 ABCF2 ABCF2-H2BK1 ABCF3 ABHD12 ABHD14B ACACA ACAD11 ACADSB ACAP2 ACAT1 ACAT2 ACIN1 ACLY ACO1 ACOT7 ACOT8 ACOT9
ACP1 ACSL3 ACSL4 ACTL6A ACTN4 ACTR1A ACTR2 ACTR3 ADAR ADD1 ADNP ADRM1 ADSL ADSS2 AFDN AFG3L2 AGO2 AGO3 AGPS AHCTF1 AHCY AHDC1 AHNAK AHSA1 AIMP1
AIMP2 AIP AKAP1 AKAP10 AKAP11 AKAP12 AKAP13 AKAP17A AKAP17BP AKAP8 AKAP8L AKR7A2 AKR7A3 AKR7L AKT1 AKT2 ALDH16A1 ALDH18A1 ALDH1B1 ALDH1L1 ALDOA ALDOC ALG5 ALMS1 AMOTL2
AMPD2 ANAPC1 ANKHD1 ANKHD1-EIF4EBP3 ANKLE2 ANKRD17 ANKRD28 ANKRD52 ANLN ANXA1 ANXA11 ANXA6 ANXA7 AP1B1 AP1G1 AP1G2 AP1M1 AP2A1 AP2A2 AP2B1 AP2M1 AP2S1 AP3B1 AP3D1 AP3M1
AP3S1 APEH APIP AQR ARAP1 ARCN1 ARF4 ARF5 ARGLU1 ARHGAP21 ARHGAP29 ARHGAP31 ARHGAP5 ARHGEF1 ARHGEF10 ARHGEF12 ARHGEF17 ARHGEF2 ARHGEF7 ARID1A ARID1B ARL1 ARL6IP5 ARMCX5-GPRASP2 ARPC1B
ARPC2 ARPC3 ASCC2 ASCC3 ASNS ATAD1 ATG3 ATG7 ATL3 ATM ATN1 ATP13A1 ATP1A1 ATP1B3 ATP2A2 ATP2C1 ATP5F1A ATP5F1B ATP5F1C ATP5MG ATP5MGL ATP6V0D1 ATP6V1A ATP6V1B2 ATP6V1H
ATR ATRX ATXN10 ATXN2 ATXN2L AURKB AUTS2 AXL BABAM1 BABAM2 BACH1 BAG2 BAG3 BAIAP2L1 BAX BAZ1B BAZ2A BCAR3 BCAT1 BCCIP BCKDK BCL9L BCLAF1 BCOR BCR
BICD2 BIN3 BIRC2 BIRC6 BIRC8 BLTP3B BLVRA BMP2K BOD1L1 BPHL BPTF BRAP BRAT1 BRIX1 BTAF1 BUB1B BUB3 BZW1 CACYBP CAD CALCOCO1 CALU CAMK2G CAMSAP2 CAND1
CAP1 CAPN1 CAPN2 CAPN7 CAPRIN1 CAPZA1 CAPZA2 CAPZB CARM1 CARS1 CBL CBS CBX3 CC2D1A CCAR1 CCAR2 CCDC50 CCDC6 CCNT1 CCP110 CCT2 CCT3 CCT4 CCT5 CCT6A
CCT7 CCT8 CD2AP CDC123 CDC20 CDC27 CDC37 CDC42BPB CDK17 CDK2 CDK4 CDK5 CDK5RAP2 CDK6 CDK9 CDKN2AIP CEBPZ CELF1 CEP170 CEP295 CEP44 CEP55 CEP85 CEP97 CFL1
CHAMP1 CHD4 CHD6 CHERP CHORDC1 CHTF8 CHUK CIAPIN1 CIP2A CIZ1 CKAP2L CKAP4 CKAP5 CLASP1 CLIC1 CLIC4 CLINT1 CLIP1 CLIP2 CLNS1A CLOCK CLP1 CLPP CLPX CLTA
CLTB CLTC CLUH CMAS CMPK1 CNDP2 CNN2 CNN3 CNOT1 CNOT10 CNOT11 CNOT12 CNOT2 CNOT3 CNOT7 CNOT8 CNOT9 COG1 COPA COPB1 COPB2 COPE COPG1 COPS2 COPS4
CORO1B CORO1C COTL1 CPEB4 CPNE1 CPNE3 CPPED1 CPS1 CPSF1 CPSF3 CPSF6 CREBBP CRIP2 CRTAP CRYBG3 CSDE1 CSE1L CSK CSNK1A1 CSNK2A2 CSRP1 CTBP1 CTBP2 CTNNA1 CTNND1
CTPS1 CTSB CTTN CTTNBP2NL CUL2 CUL3 CUL4A CUL5 CUL7 CUX1 CYFIP1 DARS1 DARS2 DAZAP1 DBN1 DBNL DCAF13 DCAF7 DCK DCTN2 DDB1 DDB2 DDOST DDX1 DDX17
DDX18 DDX19A DDX20 DDX21 DDX24 DDX27 DDX39A DDX39B DDX3X DDX3Y DDX46 DDX47 DDX5 DDX50 DDX52 DDX54 DDX56 DDX6 DECR1 DECR2 DEK DENND4C DERA DERL1 DERPC
DGKA DHCR7 DHFR DHFR2 DHRS2 DHRS4 DHRS4L1 DHRS4L2 DHRS7B DHX15 DHX30 DHX36 DHX57 DHX9 DIAPH1 DIAPH3 DICER1 DIDO1 DIMT1 DIP2B DIS3 DIS3L2 DLG5 DLST DNAAF5
DNAJA1 DNAJA2 DNAJA3 DNAJB1 DNAJB11 DNAJB2 DNAJB6 DNAJC10 DNAJC11 DNAJC13 DNAJC7 DNM1L DNM2 DNMBP DNMT1 DOCK10 DOCK4 DOCK7 DOCK9 DPM1 DPY30 DPYSL3 DRG1 DRG2 DROSHA
DSG2 DSP DST DTL DTX3L DUSP11 DVL3 DYNC1H1 DYNC1I2 DYNC1LI1 DYNLL1 EARS2 ECHDC1 ECHS1 EDC3 EDC4 EDEM3 EEA1 EEF1B2 EEF1D EEF1G EEF2 EEFSEC EFHD2 EFTUD2
EGFR EHBP1L1 EHD4 EIF2A EIF2AK2 EIF2AK4 EIF2B3 EIF2B5 EIF2D EIF2S1 EIF2S2 EIF3A EIF3B EIF3D EIF3E EIF3F EIF3G EIF3H EIF3I EIF3L EIF4A1 EIF4A2 EIF4A3 EIF4B EIF4E
EIF4E2 EIF4G1 EIF4G2 EIF4G3 EIF5 EIF5B EIF6 ELAVL1 ELMO2 ELOA ELOB ELOC ELP1 ELP3 EMC1 EMC8 EMD EML3 EML4 ENO1 EP300 EP400 EPB41L2 EPB41L3 EPG5
EPHA2 EPRS1 EPS15 EPS8L2 ERAP1 ERBIN ERCC6L ERGIC2 ERGIC3 ERLIN1 ERP29 ESYT1 ESYT2 ETF1 EWSR1 EXOC1 EXOC2 EXOC4 EXOSC10 EZR FADS1 FADS3 FAF2 FAM111A FAM120A
FAM120B FAM168A FAM193A FARSA FARSB FASN FASTKD2 FASTKD4 FASTKD5 FBL FBRS FBXL18 FBXO22 FBXO30 FBXO7 FDPS FDXR FECH FEN1 FERMT2 FH FHL2 FHOD1 FIG4 FIP1L1
FKBP15 FKBP8 FLII FLNA FLNB FLNC FMNL1 FMNL3 FMR1 FNDC3B FOXK1 FOXP1 FOXP4 FOXRED1 FRMD6 FRYL FSCN1 FTSJ3 FUBP1 FUBP3 FUS FXR1 FXR2 FYCO1 FYTTD1
G3BP1 G3BP2 G6PD GAK GALE GALK1 GANAB GAPDH GAPVD1 GARRE1 GART GATAD2A GATAD2B GBE1 GBF1 GBP1 GBP2 GBP3 GCC2 GCDH GCLM GCN1 GDI2 GEMIN5 GFM2
GFPT1 GFPT2 GGA2 GIGYF2 GIT1 GLI2 GLI3 GLO1 GLRX3 GLS GMDS GMPPA GMPS GNAI3 GNAS GNE GNL3 GOLGA2 GOLGA3 GOLGB1 GPATCH8 GPHN GPRASP2 GPS1 GPS2
GPSM1 GPX1 GRB10 GRIPAP1 GSDME GSE1 GSK3B GSPT1 GSR GSTCD GSTK1 GSTM3 GSTP1 GTF2I GTF3C1 GTF3C3 GTF3C4 GTF3C5 GTPBP1 GTPBP4 GYG1 GYS1 HACD2 HACD3 HACL2
HADHA HADHB HARS1 HAUS6 HAX1 HCCS HCFC1 HCLS1 HDAC1 HDAC2 HDAC3 HDAC4 HDGF HDLBP HECTD1 HECTD3 HELZ2 HERC2 HERC4 HEXIM1 HGS HIP1R HIVEP2 HK1 HK2
HLTF HMCES HMMR HMOX2 HNRNPA0 HNRNPA1 HNRNPA1L2 HNRNPA1L3 HNRNPA2B1 HNRNPA3 HNRNPD HNRNPF HNRNPH1 HNRNPH2 HNRNPH3 HNRNPK HNRNPL HNRNPM HNRNPR HNRNPU HNRNPUL1 HOOK3 HPF1 HSD17B10 HSD17B12
HSD17B4 HSDL1 HSDL2 HSP90AA1 HSP90AA4P HSP90AB1 HSP90AB3P HSPA4 HSPA5 HSPA9 HSPB8 HSPBP1 HSPD1 HSPH1 HTRA1 HUWE1 HYOU1 IARS1 IARS2 IDH1 IDH2 IDH3A IDH3B IDH3G IGF2BP1
IGF2BP2 IGF2BP3 IK IKBKB IKBKG ILF2 ILF3 ILK IMMT IMPA1 IMPACT IMPDH2 INF2 INPPL1 INTS11 INTS9 IPO4 IPO5 IPO7 IPO9 IQGAP1 IQGAP3 IRAK1 IRGQ ITCH
ITGA3 ITGB1 ITPR3 ITPRID2 JAGN1 JMJD1C JUP KANK2 KARS1 KDM1A KDM2A KDM3B KDM4B KEAP1 KHDRBS1 KHSRP KIAA1217 KIAA1671 KIF11 KIF13B KIF14 KIF1C KIF23 KIF2A KIF2C
KIF4A KIF4B KIF5B KIFBP KIFC1 KLC1 KLC2 KLC4 KNL1 KPNA1 KPNA2 KPNA3 KPNA6 KPNB1 KRT18 KTN1 L3HYPDH LAMB3 LANCL1 LANCL2 LARP1 LARP4 LARP4B LAS1L LASP1
LATS1 LBR LCLAT1 LCMT2 LCP1 LDHA LDHB LEMD3 LGALS1 LGALS3BP LIG3 LIMA1 LIMD1 LIMS1 LLGL1 LMNA LMNB1 LMNB2 LONP1 LPCAT1 LPP LRCH3 LRIF1 LRPPRC LRRC40
LRRC41 LRRC47 LRRFIP1 LRSAM1 LSG1 LSM12 LTA4H LTV1 LUZP1 LYPLA1 LYPLA2 LYPLAL1 MACF1 MAFF MAGEA1 MAGEA10 MAGEA11 MAGEA12 MAGEA2 MAGEA2B MAGEA3 MAGEA4 MAGEA6 MAGEA8 MAGEA9
MAGEA9B MAGEB1 MAGEB2 MAGEB4 MAGED1 MAGED2 MAP1B MAP1S MAP2K1 MAP2K3 MAP3K20 MAP3K7 MAP4 MAP4K4 MAP4K5 MAP7D1 MAPRE1 MARK2 MASTL MAT2A MATR3 MBD3 MBNL1 MBOAT7 MCCC1
MCCC2 MCM2 MCM3 MCM3AP MCM4 MCM5 MCM6 MCM7 MCMBP MCRIP1 MCRIP2 MCTS1 MED15 MED23 MEMO1 MEPCE METAP1 METAP2 METTL15 METTL15P1 MFN2 MGA MIA3 MIB2 MICAL1
MICAL2 MICALL1 MICU2 MIDEAS MINK1 MIPEP MKI67 MLF2 MLH1 MMP14 MMS19 MNDA MOCOS MORC3 MOV10 MPDZ MPRIP MRE11 MRI1 MRPL16 MRPS2 MRPS5 MSH2 MSH3 MSH6
MSL1 MSN MSTO1 MT-ATP8 MT-CO2 MTA1 MTA2 MTCH2 MTCL1 MTCL2 MTHFD1 MTHFD1L MTHFD2 MTMR3 MTOR MTREX MVB12A MVK MYBBP1A MYCBP2 MYG1 MYH9 MYL6 MYLK MYO19
MYO1B MYO1C MYO5A MYO6 MYOF NAA10 NAA15 NAA30 NAA35 NAMPT NAP1L1 NARS1 NARS2 NASP NAT10 NBN NCAPD2 NCAPD3 NCAPH NCBP1 NCDN NCEH1 NCKAP1 NCKAP5L NCKIPSD
NCLN NCOA1 NCOA2 NCOA3 NCOA4 NCOR1 NCOR2 NDC1 NDRG1 NDUFA10 NDUFA13 NDUFA5 NDUFA9 NDUFS1 NDUFS2 NDUFS3 NECAP2 NEDD4 NEDD4L NEK7 NEK9 NELFB NF1 NFAT5 NFIC
NFKB1 NFKB2 NHLRC2 NIBAN1 NIBAN2 NIPBL NIT1 NKRF NMD3 NMT1 NNMT NNT NOC2L NOL10 NOL6 NOL9 NONO NOP56 NOP58 NOSIP NOTCH2 NPEPPS NPM1 NR3C1 NRDC
NRGN NSA2 NSDHL NSF NSUN2 NSUN5 NSUN5P2 NSUN6 NT5DC1 NT5DC2 NUB1 NUBP2 NUDC NUDCD1 NUDT21 NUF2 NUFIP2 NUMA1 NUMB NUP107 NUP133 NUP153 NUP155 NUP160 NUP188
NUP205 NUP214 NUP42 NUP50 NUP54 NUP58 NUP62 NUP88 NUP93 NUP98 NUTF2 NXF1 NXT2 OBI1 OGA OGFR OGT OPA1 OPTN OSBP OSBPL3 OSBPL6 OSBPL8 OSBPL9 OSGEP
OTUB1 OTUD4 OXA1L OXCT1 P4HB PA2G4 PABPC1 PABPC3 PABPC4 PAICS PAK2 PALLD PALM2AKAP2 PAM PAN3 PANK4 PAPSS1 PAPSS2 PARD3 PARG PARK7 PARN PARP1 PARP4 PARVA
PARVB PATL1 PAWR PAXIP1 PBK PC PCBP1 PCBP2 PCCA PCCB PCF11 PCGF5 PCID2 PCK2 PCM1 PCMT1 PCNA PCNT PCYT1A PDCD11 PDCD4 PDCD6 PDCD6IP PDE12 PDHA1
PDHB PDIA3 PDIA6 PDLIM5 PDLIM7 PDS5A PDXK PEAK1 PEF1 PELO PELP1 PEPD PES1 PEX11B PFAS PFDN2 PFDN6 PFKL PFKM PFKP PFN1 PFN2 PGAM5 PGD PGK1
PGLS PGM2 PGM3 PGRMC1 PGRMC2 PHB1 PHB2 PHF3 PHGDH PHLDB1 PHLDB2 PI4KA PICALM PIGK PIK3C2A PIK3C3 PIK3CA PIK3R4 PIP5K1A PITRM1 PJA2 PKD2 PKM PKN1 PKN2
PKP4 PLAA PLCB3 PLCG1 PLEC PLEKHA5 PLIN3 PLOD1 PLOD2 PLPBP PLS3 PML PMPCB PNPLA2 PNPLA6 POGZ POLD1 POLD2 POLD3 POLDIP3 POLG POLR1A POLR1B POLR1C POLR2A
POLR2B POLR2C POLR2H POLR3A POLRMT POM121 POM121B POM121C POP1 PPA1 PPAT PPFIA1 PPFIBP1 PPHLN1 PPIA PPIL1 PPIP5K2 PPM1F PPM1G PPME1 PPP1CA PPP1CB PPP1R12A PPP1R13L PPP1R18
PPP1R21 PPP1R9B PPP2R1A PPP2R2A PPP2R3A PPP6C PPP6R2 PPP6R3 PRAG1 PRDX1 PRDX2 PRDX5 PRDX6 PRKAA1 PRKAG1 PRKCA PRKCD PRKCI PRKDC PRKRA PRMT1 PRMT3 PRMT5 PRP4K PRPF19
PRPF31 PRPF4 PRPF40A PRPF6 PRPF8 PRRC2A PRRC2B PRRC2C PSAT1 PSMA1 PSMA2 PSMA3 PSMA4 PSMA6 PSMB1 PSMB4 PSMB5 PSMC1 PSMC2 PSMC3 PSMC4 PSMC5 PSMC6 PSMD1 PSMD12
PSMD13 PSMD14 PSMD2 PSMD3 PSMD9 PSME1 PSME2 PSME3 PSME3IP1 PSMG2 PSPC1 PTBP1 PTBP3 PTGES3 PTGR3 PTK2 PTPN1 PTPN11 PTPN12 PTPN14 PTPN23 PTPRF PUF60 PUM1 PUM2
PURA PURB PUS3 PVR PXN PYCR1 PYCR2 PYGB PYGL PYGO2 PYHIN1 QKI QRICH1 QSER1 QTRT2 R3HDM1 RAB10 RAB13 RAB14 RAB1A RAB21 RAB3GAP1 RAB3GAP2 RAB5A RAB5B
RAB5C RABEP1 RABGAP1 RABL3 RAC2 RACK1 RAD50 RAE1 RAF1 RAI1 RAI14 RALY RAN RANBP1 RANBP2 RANBP3 RANGAP1 RARS1 RARS2 RASA1 RASAL2 RAVER1 RAVER2 RB1 RB1CC1
RBBP7 RBCK1 RBM14 RBM14-RBM4 RBM15 RBM17 RBM25 RBM39 RBM7 RBMS2 RC3H2 RCC1 RCC2 RCL1 RDH11 RECQL RELA RELCH REPS1 RERE RETSAT RFC2 RFC3 RFTN1 RHEB
RHOG RHOT2 RIF1 RIN1 RING1 RINT1 RIOK2 RIOK3 RIPK1 RIPK2 RMC1 RMP64 RNF2 RNF213 RNF214 RNF216 RNF31 RNH1 RNMT RNPEP RNPS1 RO60 ROCK1 ROCK2 RPA1
RPAP1 RPL11 RPL12 RPL13 RPL14 RPL15 RPL18 RPL18A RPL19 RPL21 RPL22 RPL23 RPL23A RPL24 RPL26 RPL26L1 RPL27 RPL27A RPL28 RPL29 RPL3 RPL30 RPL31 RPL32 RPL34
RPL35A RPL38 RPL4 RPL5 RPL6 RPL7 RPL7A RPL7L1 RPL8 RPL9 RPN1 RPN2 RPRD1B RPRD2 RPS11 RPS12 RPS13 RPS14 RPS15 RPS15A RPS18 RPS2 RPS20 RPS21 RPS23
RPS24 RPS27 RPS27L RPS3 RPS3A RPS4X RPS5 RPS6 RPS6KA1 RPS6KA3 RPS7 RPS8 RPS9 RPSA RPSA2 RRAS2 RRBP1 RRM1 RRP12 RRP15 RRP8 RSL1D1 RSU1 RTCA RTCB
RTN4 RTRAF RUNX1 RUNX3 RUVBL1 RUVBL2 S100A10 S100A11 S100A16 S100A6 SAE1 SAFB SAFB2 SAP18 SART3 SASS6 SATB2 SBDS SCAF11 SCAMP3 SCFD1 SCOC SCRIB SCRN1 SCYL2
SDAD1 SDHA SEC22B SEC23A SEC23B SEC23IP SEC24A SEC24B SEC24C SEC31A SEC61B SEC63 SECISBP2L SELENOO SENP1 SERBP1 SERPINB5 SERPINB6 SERPINB8 SERPINE1 SERPINH1 SETD1A SF1 SF3A1 SF3B1
SF3B3 SF3B6 SFPQ SFXN1 SFXN3 SFXN4 SGPL1 SGTA SH3GL1 SHC1 SHMT2 SIK3 SIN3A SIPA1L1 SIPA1L3 SKIC2 SKIC3 SLC16A3 SLC1A5 SLC25A1 SLC25A10 SLC25A11 SLC25A12 SLC25A13 SLC25A15
SLC25A19 SLC25A22 SLC25A3 SLC25A4 SLC25A5 SLC2A1 SLC35B2 SLC35E1 SLC3A2 SLC7A5 SLK SMARCA4 SMARCA5 SMARCB1 SMARCC1 SMARCD2 SMARCE1 SMC1A SMC2 SMC3 SMC4 SMCHD1 SMG1 SMG6 SMG7
SMG8 SMPD4 SMTN SND1 SNRNP200 SNRNP70 SNRPD3 SNTB2 SNX1 SNX2 SNX6 SNX8 SNX9 SON SP100 SP3 SPAG5 SPART SPATS2L SPCS2 SPCS3 SPECC1 SPG21 SPR SPTAN1
SPTBN2 SPTLC1 SPTLC2 SQSTM1 SRGAP1 SRM SRP14 SRP68 SRP9 SRPK1 SRPRA SRPRB SRRM2 SRRT SRSF3 SSBP1 SSR3 SSR4 STARD13 STAT1 STAT3 STAT6 STAU1 STAU2 STIM1
STIP1 STK10 STK3 STOML2 STRAP STRIP1 STRN STT3A STT3B STUB1 SUCLA2 SUCLG1 SUGP2 SUGT1 SUMO1 SUN1 SUN2 SUPT16H SUPT5H SURF4 SYNCRIP SYNJ1 SYNJ2 SYNPO SYNRG
TAB1 TAB2 TACC1 TACC2 TACC3 TAF15 TAF4 TAF5 TAF6 TAGLN2 TANC1 TAOK2 TARDBP TARS1 TASOR TAX1BP1 TBC1D1 TBC1D15 TBC1D17 TBC1D2 TBC1D4 TBC1D5 TBCD TBCE TBK1
TBL1XR1 TCF12 TCF25 TCOF1 TCP1 TECR TELO2 TENT2 TEX10 TFB2M TFCP2 TFG TGFB1I1 TGM2 THADA THOP1 THUMPD3 TIAL1 TICAM1 TIGAR TIMM44 TIMM50 TIPRL TJP2 TK1
TKT TLK1 TLK2 TLN1 TM9SF3 TMED10 TMEM11 TMEM126A TMEM209 TMEM263 TMEM33 TMEM41B TMF1 TMOD3 TMPO TNIP1 TNPO1 TNRC18 TNRC6A TNRC6B TNRC6C TNS3 TOE1 TOMM22 TOMM40
TOMM70 TOP1 TOR1AIP1 TOR1AIP2 TOR4A TP53BP1 TP53RK TPM4 TPP2 TPR TPT1 TPT1P8 TPX2 TRAF6 TRAP1 TRIM25 TRIM27 TRIM28 TRIM3 TRIM33 TRIM56 TRIO TRIOBP TRIP12 TRIP13
TRIP4 TRIP6 TRMT10C TRMT112 TRMT1L TRMT2A TRMT5 TRNT1 TRPV2 TSC1 TSC2 TSG101 TSLIG3A TSN TSPO TTC27 TTC38 TTI1 TTK TTLL12 TTLL5 TUBA1C TUBA4A TUBB TUBB3
TUBB4B TUBB6 TUBGCP2 TUBGCP3 TUFM TUT4 TWF1 TWF2 TXLNA TXLNG TXNDC5 TXNDC9 TXNL1 TXNRD1 U2AF2 U2SURP UACA UAP1 UBA1 UBA2 UBA6 UBAP2 UBAP2L UBASH3B UBE2I
UBE2M UBE2O UBE2Z UBE3A UBE3C UBR4 UBR5 UBXN1 UBXN4 UCK2 UFL1 UGDH UGGT1 UGP2 UHRF1 UMPS UNC45A UPF1 UQCRC1 UQCRC2 UROD USO1 USP10 USP11 USP14
USP15 USP16 USP24 USP34 USP4 USP47 USP5 USP54 USP7 USP8 USP9X UTP18 UTRN VAPA VAPB VARS1 VARS2 VASP VCL VCP VCPIP1 VDAC1 VDAC2 VDAC3 VIM
VIPAS39 VPS11 VPS13C VPS16 VPS18 VPS26A VPS29 VPS33B VPS35 VPS35L VPS37B VPS45 VPS51 VPS52 VWA8 WAPL WARS1 WASHC4 WASHC5 WDR1 WDR18 WDR26 WDR33 WDR36 WDR37
WDR47 WDR6 WDR77 WNK1 XIAP XPO1 XPO5 XPO7 XPOT XRCC5 XRCC6 XRN1 XRN2 YAF2 YAP1 YARS1 YARS2 YBX1 YLPM1 YTHDC1 YTHDC2 YTHDF1 YTHDF2 YWHAB YWHAE
YWHAG YWHAH YWHAQ YWHAZ ZC3H11A ZC3H11B ZC3H14 ZC3H4 ZC3H7A ZC3HAV1 ZCCHC8 ZEB1 ZFHX3 ZFHX4 ZFR ZFYVE16 ZFYVE9 ZMIZ2 ZMYM2 ZMYND11 ZNF185 ZNF207 ZNF217 ZNF326 ZNF503
ZNF592 ZNF598 ZNF609 ZNF622 ZNF638 ZNF703 ZSWIM8 ZW10 ZYX
